# HP_RETINAL_FLECKS

Organism: Homo sapiens
Source: MSigDB 2026.2.Hs, Human Phenotype Ontology

Retinal flecks. Presence of multiple yellowish-white lesions of various size and configuration on the retina not related to vascular lesions. [PMID:7952338]

Members (15):
RDH5, RHO, PROM1, RLBP1, ZFYVE26, BEST1, COL4A3, RPGRIP1, PRPH2, RDH8, COL4A5, UBAP1L, ABCA4, PLA2G5, COL4A4

Exact source: HP:0012045
